GO term: regulation of cell motility
Species: Pseudomonas aeruginosa PAO1
Database: Gene Ontology annotations
Description: Any process that modulates the frequency, rate or extent of cell motility.
Identifier: GO:2000145
Synonyms: regulation of cell locomotion; regulation of movement of a cell
Parent terms: is a regulation of locomotion; is a regulation of cellular process
Regulates: regulates cell motility
Child terms with annotated genes: regulation of cell migration (1); regulation of cilium-dependent cell motility (2); regulation of bacterial-type flagellum-dependent cell motility (16); negative regulation of cell motility (16); positive regulation of cell motility (14)
Aspect: biological process
Evidence codes: IMP mutant phenotype

Genes annotated directly (4):
- PA1303 (signal peptidase): involved in, IMP PMID:22730125
- PA2572 (two-component response regulator): involved in, IMP PMID:19170727
- PA3345 (hypothetical protein): involved in, IMP PMID:16182517
- rpoS (RNA polymerase sigma factor RpoS): involved in, IMP PMID:10383954

Further genes annotated to more specific terms (31):
- PA4857 (hypothetical protein)
- PA5487 (hypothetical protein)
- PA1107 (hypothetical protein)
- PA3343 (hypothetical protein)
- algB (two-component response regulator AlgB)
- gacS (sensor/response regulator hybrid protein)
- amrZ (alginate and motility regulator Z)
- PA0290 (hypothetical protein)
- fleQ (transcriptional regulator FleQ)
- algZ (alginate biosynthesis protein AlgZ/FimS)
- glmR (GlmR transcriptional regulator)
- rsaL (regulatory protein RsaL)
- fliA (flagellar biosynthesis sigma factor FliA)
- cbrB (two-component response regulator CbrB)
- PA4108 (cyclic di-GMP phosphodiesterase)
- PA2870 (hypothetical protein)
- PA2780 (hypothetical protein)
- PA4781 (cyclic di-GMP phosphodiesterase)
- PA4332 (hypothetical protein)
- PA0169 (hypothetical protein)
- PA1851 (hypothetical protein)
- PA0572 (hypothetical protein)
- algR (alginate biosynthesis regulatory protein AlgR)
- wspR (two-component response regulator)
- fliN (flagellar motor switch protein FliN)
- algU (RNA polymerase sigma factor AlgU)
- cbrA (two-component sensor CbrA)
- PA3177 (hypothetical protein)
- fleR (two-component response regulator)
- oxyR (transcriptional regulator)
- PA4843 (two-component response regulator)
